GO term: positive regulation of cardiac muscle contraction
Species: Rattus norvegicus
Database: Gene Ontology annotations
Description: Any process that increases the frequency, rate or extent of cardiac muscle contraction.
Identifier: GO:0060452
Parent terms: is a positive regulation of heart contraction; is a positive regulation of striated muscle contraction; is a regulation of cardiac muscle contraction
Regulates: positively regulates cardiac muscle contraction
Aspect: biological process
Evidence codes: IDA direct assay; IEA electronic annotation; IEP expression pattern; IMP mutant phenotype; ISO sequence orthology

Genes annotated directly (10):
- Smtn (smoothelin): acts upstream of or within, ISO
- Nppa (natriuretic peptide A): involved in, IEA; ISO
- Ccn2 (cellular communication network factor 2): involved in, IMP PMID:19707545
- Ace2 (angiotensin converting enzyme 2): involved in, IEA; ISO
- Rgs2 (regulator of G-protein signaling 2): involved in, IEA; ISO
- Hsp90aa1 (heat shock protein 90 alpha family class A member 1): involved in, IEP PMID:21620734
- Kcnq1 (potassium voltage-gated channel subfamily Q member 1): involved in, ISO
- Adra1a (adrenoceptor alpha 1A): involved in, IMP PMID:19011682
- Chga (chromogranin A): involved in, IDA PMID:22459152
- Ucn (urocortin): involved in, IDA PMID:19460778
